GO term: thymus epithelium morphogenesis
Species: Homo sapiens
Database: Gene Ontology annotations
Description: The process in which the thymus epithelium is generated and organized.
Identifier: GO:0097536
Synonyms: thymic epithelium morphogenesis
Parent terms: is a morphogenesis of an epithelium; part of thymus development
Aspect: biological process
Evidence codes: IBA biological aspect of ancestor; IEA electronic annotation; ISS sequence or structural similarity

Genes annotated directly (2):
- AIRE (autoimmune regulator): involved in, ISS; IBA; IEA
- FOXN1 (forkhead box N1): involved in, IEA
